Organism: Caenorhabditis elegans
Source: WormEnrichr library Anatomic Associations WormBase 2018
Set type: genes associated with an anatomical structure

Genes (29):
alg-1, alg-2, hsp-90, hil-1, wrt-5, tat-2, let-60, mir-52, mir-55, lim-6, sca-1, aqp-8, reps-1, trpa-1, Y56A3A.7, ref-2, mir-51, mir-53, yap-1, mir-56, ifb-1, tag-120, cyn-3, mir-54, let-765,
lips-7, exc-4, che-14, plc-1

Gene set: excretory secretory system(WBbt:0006850)
